Organism: Drosophila melanogaster
Source: FlyBase phenotype annotations (phenotypic class, or the anatomical structure affected)

Genes whose perturbation gives this phenotype (7):
- pcs (parcas): pcs<gs> (maternal effect) PMID:16987509
- pnr (pannier): pnr<VX6> PMID:15286786
- dpp (decapentaplegic): dpp<H46> PMID:15286786
- wg (wingless): wg<l-17> PMID:15286786; wg<l-17> PMID:21382367
- htl (heartless): htl<AB42> PMID:15286786; htl<AB42> PMID:21382367
- N (Notch): N<l1N-ts1> PMID:15286786
- tin (tinman): tin<346> PMID:15286786

Phenotype: cardiogenic mesoderm
Dorsal-most region of the trunk mesoderm that gives rise to the dorsal vessel (Campos-Ortega and Hartenstein, 1997). It forms a leading edge as the invaginated trunk mesoderm spreads from ventral to dorsal (Campos-Ortega and Hartenstein, 1997). The left and right regions eventually fuse at the dorsal midline and their cells differentiate into cardioblasts and pericardial cells (Campos-Ortega and Hartenstein, 1997).
Identifier: FBbt:00005541
Synonyms: cardiac mesoderm; CardMes; CardMesP2; mesodermal crest; P2 CardMes
Parent terms: is a developing embryonic structure; is a anlage; part of trunk mesoderm; part of late extended germ band embryo
